Organism: Caenorhabditis elegans
Source: Gene Ontology annotations
Aspect: cellular component
Evidence codes: IBA biological aspect of ancestor; IEA electronic annotation

Genes annotated directly (2):
- cap-2 (F-actin-capping protein subunit beta): part of, IEA; IBA
- cap-1 (F-actin-capping protein subunit alpha): part of, IEA; IBA

GO term: F-actin capping protein complex
A heterodimer consisting of alpha and beta subunits that binds to and caps the barbed ends of actin filaments, thereby regulating the polymerization of actin monomers but not severing actin filaments.
Identifier: GO:0008290
Parent terms: is a protein-containing complex; part of actin cytoskeleton
